# Thyroid Agenesis

Organism: Homo sapiens
Source: DisGeNET, curated associations
Class: Congenital Abnormality

Associated genes (5):
- FOXE1 (forkhead box E1): score 0.65; GENOMICS_ENGLAND, ORPHANET; 2 papers
- TSHR (thyroid stimulating hormone receptor): score 0.47; ORPHANET; 1 papers
- NKX2-5 (NK2 homeobox 5): score 0.40; ORPHANET; 1 papers
- SLC26A4 (solute carrier family 26 member 4): score 0.40; ORPHANET; 1 papers
- NKX2-1 (NK2 homeobox 1): score 0.40; ORPHANET; 1 papers

UMLS: C0749420
